# purine ribonucleotide catabolic process

Organism: Arabidopsis thaliana
Source: Gene Ontology annotations
Aspect: biological process
Evidence codes: IBA biological aspect of ancestor

The chemical reactions and pathways resulting in the breakdown of a purine ribonucleotide, a compound consisting of ribonucleoside (a purine base linked to a ribose sugar) esterified with a phosphate group at either the 3' or 5'-hydroxyl group of the sugar.

Genes annotated directly (1):
- AT5G48960 (HAD-superfamily hydrolase, subfamily IG, 5'-nucleotidase): involved in, IBA

Further genes annotated to more specific terms (58):
- AT1G12000 (Phosphofructokinase family protein)
- AT1G20950 (Phosphofructokinase family protein)
- AT1G22170 (Phosphoglycerate mutase family protein)
- AT1G47845 (hexokinase)
- AT1G56190 (Phosphoglycerate kinase family protein)
- AT1G76550 (Phosphofructokinase family protein)
- AT2G36580 (Pyruvate kinase family protein)
- AT3G04050 (Pyruvate kinase family protein)
- AT3G25960 (Pyruvate kinase family protein)
- AT3G49160 (pyruvate kinase family protein)
- AT3G52990 (Pyruvate kinase family protein)
- AT3G55650 (Pyruvate kinase family protein)
- AT3G55810 (Pyruvate kinase family protein)
- AT4G26390 (Pyruvate kinase family protein)
- AT5G08570 (Pyruvate kinase family protein)
- AT5G42740 (Sugar isomerase (SIS) family protein)
- AT5G56350 (Pyruvate kinase family protein)
- AT5G63680 (Pyruvate kinase family protein)
- ATHXK4 (Hexokinase)
- ENO1 (enolase 1)
- ENOC (cytosolic enolase)
- FBA1 (fructose-bisphosphate aldolase 1)
- FBA2 (fructose-bisphosphate aldolase 2)
- FBA4 (Aldolase superfamily protein)
- FBA5 (Aldolase superfamily protein)
- FBA6 (Aldolase superfamily protein)
- FBA7 (Aldolase superfamily protein)
- FBA8 (Aldolase superfamily protein)
- GAPC1 (glyceraldehyde-3-phosphate dehydrogenase C subunit 1)
- GAPC2 (glyceraldehyde-3-phosphate dehydrogenase C2)
- GAPCP-1 (glyceraldehyde-3-phosphate dehydrogenase of plastid 1)
- GAPCP-2 (glyceraldehyde-3-phosphate dehydrogenase of plastid 2)
- HKL1 (hexokinase-like 1)
- HKL3 (hexokinase-like 3)
- HXK1 (hexokinase 1)
- HXK2 (hexokinase 2)
- HXK3 (hexokinase 3)
- iPGAM1 (Phosphoglycerate mutase, 2,3-bisphosphoglycerate-independent)
- iPGAM2 (Phosphoglycerate mutase, 2,3-bisphosphoglycerate-independent)
- LOS2 (Enolase)
- MEE51 (Phosphofructokinase family protein)
- PDE345 (Aldolase superfamily protein)
- PFK1 (phosphofructokinase 1)
- PFK2 (phosphofructokinase 2)
- PFK3 (phosphofructokinase 3)
- PFK4 (phosphofructokinase 4)
- PFK5 (phosphofructokinase 5)
- PFK6 (phosphofructokinase 6)
- PFK7 (phosphofructokinase 7)
- PGI1 (phosphoglucose isomerase 1)
- PGK (phosphoglycerate kinase)
- PGK1 (phosphoglycerate kinase 1)
- PGM
- PKP-ALPHA (Pyruvate kinase family protein)
- PKP-BETA1 (plastidic pyruvate kinase beta subunit 1)
- PKp3 (plastidial pyruvate kinase 3)
- TIM (triosephosphate isomerase)
- TPI (triosephosphate isomerase)

Identifier: GO:0009154
Synonyms: purine ribonucleotide breakdown; purine ribonucleotide catabolism; purine ribonucleotide degradation
Parent terms: is a purine nucleotide catabolic process; is a purine ribonucleotide metabolic process; is a ribonucleotide catabolic process
Child terms with annotated genes: ADP catabolic process (58)
